positive regulation of endothelial cell apoptotic process
Gallus gallus, Gene Ontology annotations

Any process that activates or increases the frequency, rate or extent of endothelial cell apoptotic process.

Identifier: GO:2000353
Synonyms: positive regulation of apoptosis of endothelial cells; positive regulation of endothelial cell programmed cell death by apoptosis; positive regulation of killing of endothelial cells; positive regulation of programmed cell death of endothelial cells by apoptosis; positive regulation of programmed cell death, endothelial cells
Parent terms: is a positive regulation of apoptotic process; is a regulation of endothelial cell apoptotic process
Regulates: positively regulates endothelial cell apoptotic process
Aspect: biological process
Evidence codes: IBA biological aspect of ancestor; IEA electronic annotation

Genes annotated directly (1):
- ECSCR (endothelial cell surface expressed chemotaxis and apoptosis regulator): involved in, IBA

Genes annotated directly: involved in, IEA (9):
- ITGA4 (integrin subunit alpha 4)
- NGFR (nerve growth factor receptor)
- RGCC (regulator of cell cycle)
- FASLG (Fas ligand (TNF superfamily, member 6))
- PRKCI (protein kinase C iota)
- THBS1 (thrombospondin 1)
- F3 (coagulation factor III, tissue factor)
- PLCG1 (phospholipase C gamma 1)
- PDCD4 (programmed cell death 4)
